microRNA set: gastric inhibitory peptide signaling pathway (GO:0038192)
Species: Homo sapiens
Database: miEAA, GO Annotations indirect mature

microRNAs (2):
- hsa-miR-335-5p
- hsa-miR-9-5p
